embryonic medial fin morphogenesis
Danio rerio, ZFIN single-gene phenotypes, by affected structure or process

The process, occurring in the embryo, by which the anatomical structures of the medial fin are generated and organized. Medial fins are unpaired fins of fish, usually located dorsomedially or ventromedially and primarily used for stability while swimming.

Identifier: GO:0035122
Synonyms: embryonic unpaired fin morphogenesis
Parent terms: is a embryonic appendage morphogenesis; is a medial fin morphogenesis
Aspect: biological process

Genes whose perturbation gives this phenotype (3):
- apc (APC regulator of WNT signaling pathway): (decreased process quality) apc<zf134/zf134> ZDB-PUB-141219-13
- itga3b (integrin subunit alpha 3b): (decreased process quality) TU + MO1-itga3b ZDB-PUB-141219-13
- lama5 (laminin subunit alpha 5): (decreased process quality) TU + MO3-lama5 ZDB-PUB-141219-13
